Organism: Homo sapiens
Source: ChEA3 tissue library, hematopoietic
Content: genes co-expressed with the factor in samples of this tissue

Co-expressed genes (300):
TBC1D3P1, RPS4XP13, TBC1D3L, TSSK5P, PIGA, RP11-51F16.8, TBC1D3F, DIRAS1, GLA, RP13-401N8.3, FAM120AOS, PSAT1P3, CTC-479C5.6, CTD-2319I12.10, ISCA1P3, TBC1D3E, ANGPTL1, COX7BP2, ZNF44, CTD-2248H3.1, PELI3, FHL3, CCDC47, USO1, RP11-384L8.2,
JAML, RP11-471J7.1, GAS2, TRGV5, C17orf67, BRSK2, COL11A2P1, SRI, CWC15, TUT1, CTD-2514C3.1, RP11-212D3.2, AL356585.1, AL356585.2, MFNG, FAM8A6P, AC090283.3, SHTN1, SLFN13, BEX1, TTR, SMIM11P1, SAMD11, RP11-524C21.1, CTD-2323K18.2,
PGBD4P4, C2CD2, CTA-313A17.2, XRN2, RP11-213G2.5, TBC1D3D, CLDN14, RP11-413E6.11, RP11-864I4.1, CLEC20A, TCEANC2, PIK3R4, AC007000.10, RP4-758J24.4, GSTO3P, DSC2, TOB2, RPL7AP26, RASSF5, BTF3P14, KRT18P48, IL18R1, DEMA1, RUFY4, CPXM1,
ZNF204P, ARF1P3, PRKAB1, RP11-89K10.2, PPP6R3, APOL1, PAFAH1B3, IFIT1P1, LYPD2, RP13-228J13.10, RP11-34H11.3, CT476828.11, CT476828.22, RP11-548K12.8, CHMP2A, CPLX1, MTNAP1, RPS26P56, NCOR1P1, AL357140.1, RRAS, RP11-1212A22.8, SLC7A7, FAM27E2, LAMTOR5P1,
ZNF296, SIGLEC22P, CH25H, RP11-575G13.2, RP11-810D13.1, RPL5P35, HLA-DRB3, ABI3, HLA-DPA1, RARS2, KBTBD3, CTB-152G17.4, CTC-398G3.1, EIF3FP1, CPM, ZNF883, ARHGEF17, CYB5R1, RPL23AP49, FAM153A, SLAMF8, DNAJC19P9, MS4A7, IGHV3-71, RP5-862P8.3,
KRT18P68, RP11-1099M24.7, DYNLT3P2, RP11-160N1.8, TBC1D3K, RP11-72I8.2, EIF3FP3, SLC67A1-AS, STSP1, CTD-2132H18.5, LIAS, EPPK1, CYP4F22, TRIM64C, MTCO1P29, OR5K4, AGGF1P1, TMEM160, RP5-967N21.7, EIF3F, ZDHHC17, C1orf54, RP3-342P20.2, RP11-419C5.3, HLA-DQA2,
CYCSP52, FGL2, CYB5A, MSX2, CTD-2192J16.22, LGALS2, FCGR3A, RP11-579O24.1, RGS14, ZNF180, GPBAR1, RTL8C, GALT, LILRB1, GPR75, PSTPIP1, HLA-DQB1, CTD-2561J22.1, CPSF3, KRT18P47, RPL9P31, AANAT, TCEA3, USP35, ZNF638,
DNAJC4, ARL1, TSEN54, MGST2, CSF1R, BICC1, CD1C, ZMYND15, GPR158, CTB-50L17.10, PRRG3, RHOXF1, ALG13, FABP5P3, WBP1, HCG9P5, HLA-DRB1, CD1B, SOCS1, INTS2, RP11-678D18.1, OR2AG1, IGHEP2, CALN1, SLC15A3,
RP11-676M6.1, XCR1, ZNF404, TMX2-CTNND1, SH2B2, EDF1, GARS1P1, LILRB2, GPR137B, RRP7A, SLC5A12, TYMP, CST3, ZNF970P, OR2T32P, MICOS10P3, CCL3P1, ZNF366, DPPA2P1, DEGS2, SECTM1, ZNF775, ZPR1, KCNK17, RP11-426L16.10,
CHMP1B, ABCD3, RP11-364B6.2, AC090498.1, NCOA5, MEIS3, RP11-70F11.2, LRRC25, SINHCAFP3, SIGLEC10, RP11-318C24.1, TNFRSF1B, COTL1, LRP11, AIFM3, RPL5P31, FTLP2, GCSH, CLEC12B, ZNF703, KLHL8, HIGD2A, HS6ST1, RPL23AP96, CLEC10A,
MSH5-SAPCD1, C14orf180, OR7E2P, FAM120A2P, CXCL9, CERS5, RP11-589M4.4, ALKAL2, HES4, NAPSB, NICOL1, KCNQ1, QSER1, GPR20, SCGB3A1, CCDC126, ME3, DNM1P51, C10orf105, FCGR1A, WWP1P1, NUTF2P7, SLU7, CROCC2, RP1-273G13.2,
BAP1, KNDC1, GABRR2, RIPK3, LILRA1, TPM3P2, PKIG, TNFSF10, MRPL23, LYNX1, AC079325.6, HSD17B12, CH17-53B9.2, FZD2, FTLP4, FAM53C, CD74, PAK1, RP3-391O22.3, MPV17L2, DEPP1, AC009133.22, NPM1P43, TMSB10, LST1

Transcription factor: BATF3 (basic leucine zipper ATF-like transcription factor 3)
